MP:0004398 cochlear inner hair cell degeneration
Mus musculus, Enrichr library MGI Mammalian Phenotype 2017

Set type: genes associated with a phenotype

Genes (48):
- Clic5 (chloride intracellular channel 5)
- Lhfpl5 (lipoma HMGIC fusion partner-like 5)
- Cdkn2d (cyclin dependent kinase inhibitor 2D)
- Synj2 (synaptojanin 2)
- Slc19a2 (solute carrier family 19 (thiamine transporter), member 2)
- Espn (espin)
- Gpx1 (glutathione peroxidase 1)
- Slc1a3 (solute carrier family 1 (glial high affinity glutamate transporter), member 3)
- Usp53 (ubiquitin specific peptidase 53)
- Marveld2 (MARVEL (membrane-associating) domain containing 2)
- Kcnq1 (potassium voltage-gated channel, subfamily Q, member 1)
- Ush1c (USH1 protein network component harmonin)
- Gabrb2 (gamma-aminobutyric acid type A receptor subunit beta 2)
- Kcnj10 (potassium inwardly-rectifying channel, subfamily J, member 10)
- Cdh23 (cadherin related 23 (otocadherin))
- Apoe (apolipoprotein E)
- Msrb3 (methionine sulfoxide reductase B3)
- Cacna1d (calcium channel, voltage-dependent, L type, alpha 1D subunit)
- Gata3 (GATA binding protein 3)
- Atp2b2 (ATPase, Ca++ transporting, plasma membrane 2)
- Slc26a4 (solute carrier family 26, member 4)
- Barhl1 (BarH like homeobox 1)
- Slc26a5 (solute carrier family 26, member 5)
- Atoh1 (atonal bHLH transcription factor 1)
- Whrn (whirlin)
- Tub (TUB bipartite transcription factor)
- Casp3 (caspase 3)
- Myo3a (myosin IIIA)
- Ercc6 (excision repair cross-complementing rodent repair deficiency, complementation group 6)
- Sod1 (superoxide dismutase 1, soluble)
- Tmc1 (transmembrane channel-like gene family 1)
- Ndp (Norrie disease (pseudoglioma) (human))
- Ildr1 (immunoglobulin-like domain containing receptor 1)
- Srrm4 (serine/arginine repetitive matrix 4)
- Gabra5 (gamma-aminobutyric acid type A receptor subunit alpha 5)
- Ercc8 (excision repaiross-complementing rodent repair deficiency, complementation group 8)
- Gjb6 (gap junction protein, beta 6)
- Adgrv1 (adhesion G protein-coupled receptor V1)
- Slc12a6 (solute carrier family 12, member 6)
- Scarb2 (scavenger receptor class B, member 2)
- Fzd4 (frizzled class receptor 4)
- Pou4f3 (POU domain, class 4, transcription factor 3)
- Gabrb3 (GABRB3, gamma-aminobutyric acid type A receptor subunit beta 3)
- Gfi1 (growth factor independent 1 transcription repressor)
- Atp8b1 (ATPase, class I, type 8B, member 1)
- Pcdh15 (protocadherin 15)
- Cldn14 (claudin 14)
- Tmprss3 (transmembrane protease, serine 3)
